# PD084194

Organism: Homo sapiens
Source: Probes & Drugs

Targets (5):
- PIK3C2B (phosphatidylinositol-4-phosphate 3-kinase catalytic subunit type 2 beta): cellular pActivity 5.35
- PIK3CA (phosphatidylinositol-4,5-bisphosphate 3-kinase catalytic subunit alpha): cellular pActivity 9.3
- PIK3CB (phosphatidylinositol-4,5-bisphosphate 3-kinase catalytic subunit beta): cellular pActivity 7.1
- PIK3CD (phosphatidylinositol-4,5-bisphosphate 3-kinase catalytic subunit delta): cellular pActivity 5.78
- PIK3CG (phosphatidylinositol-4,5-bisphosphate 3-kinase catalytic subunit gamma): cellular pActivity 5.24
